intestinal lipid absorption
Danio rerio, Gene Ontology annotations

A process in which lipids are taken up from the contents of the intestine.

Identifier: GO:0098856
Parent terms: is a intestinal absorption
Child terms with annotated genes: intestinal cholesterol absorption (1)
Aspect: biological process
Evidence codes: IMP mutant phenotype

Genes annotated directly (2):
- mbtps1 (membrane-bound transcription factor peptidase, site 1): acts upstream of or within, IMP PMID:32694732
- spring1 (SREBF pathway regulator in golgi 1): acts upstream of or within, IMP PMID:32694732

Further genes annotated to more specific terms (1):
- npc1 (Niemann-Pick disease, type C1)
